# synaptic transmission involved in micturition

Organism: Rattus norvegicus
Source: Gene Ontology annotations
Aspect: biological process
Evidence codes: IBA biological aspect of ancestor; IDA direct assay; ISO sequence orthology

The process of communication from a neuron to a smooth muscle in the bladder that contributes to the expulsion of urine from the body.

Genes annotated directly (4):
- Chrna3 (cholinergic receptor nicotinic alpha 3 subunit): acts upstream of or within, ISO | involved in, ISO
- Chrna7 (cholinergic receptor nicotinic alpha 7 subunit): involved in, IDA PMID:22250215
- Chrnb2 (cholinergic receptor nicotinic beta 2 subunit): acts upstream of or within, ISO
- Chrnb4 (cholinergic receptor nicotinic beta 4 subunit): acts upstream of or within, ISO | involved in, IBA; ISO

Identifier: GO:0060084
Parent terms: is a neuromuscular synaptic transmission; part of micturition
